microRNA set: glycoprotein metabolic process
Species: Mus musculus
Database: miEAA, miRPathDB GO Biological process mature

microRNAs (1):
- mmu-miR-133b-3p
